Organism: Danio rerio
Source: Gene Ontology annotations
Aspect: molecular function
Evidence codes: IEA electronic annotation; ISS sequence or structural similarity

Genes annotated directly (1):
- crppa (CDP-L-ribitol pyrophosphorylase A): enables, IEA; ISS

Further genes annotated to more specific terms (6):
cds1, cmasa, cmasb, pcyt1bb, tamm41, trnt1

GO term: cytidylyltransferase activity
Catalysis of the transfer of a cytidylyl group to an acceptor.
Identifier: GO:0070567
Parent terms: is a nucleotidyltransferase activity
Child terms with annotated genes: choline-phosphate cytidylyltransferase activity (1); phosphatidate cytidylyltransferase activity (2); CCA tRNA nucleotidyltransferase activity (1); N-acylneuraminate cytidylyltransferase activity (2); D-ribitol-5-phosphate cytidylyltransferase activity (1); CCACCA tRNA nucleotidyltransferase activity (1)
